# anatomical structure formation involved in morphogenesis

Organism: Caenorhabditis elegans
Source: Gene Ontology annotations
Aspect: biological process
Evidence codes: IEA electronic annotation

The developmental process pertaining to the initial formation of an anatomical structure from unspecified parts. This process begins with the specific processes that contribute to the appearance of the discrete structure and ends when the structural rudiment is recognizable. An anatomical structure is any biological entity that occupies space and is distinguished from its surroundings. Anatomical structures can be macroscopic such as a carpel, or microscopic such as an acrosome.

Genes annotated directly (2):
- sem-4 (Spalt-like protein sem-4): involved in, IEA
- src-1 (Tyrosine protein-kinase src-1): involved in, IEA

Further genes annotated to more specific terms (104):
- act-5 (Actin)
- aipl-1 (Anaphase-promoting complex subunit 4-like WD40 domain-containing protein)
- apr-1 (Adenomatous polyposis coli protein;Adenomatous polyposis coli protein-related protein 1)
- C39D10.7 (Chitin-binding type-2 domain-containing protein)
- cbd-1 (Chitin-binding domain protein cbd-1)
- ceh-16 (Homeobox protein engrailed-like ceh-16)
- ceh-20 (Homeobox protein ceh-20)
- ceh-34 (Homeobox protein ceh-34)
- ceh-51 (Homeobox protein ceh-51)
- cfap-20 (Cilia- and flagella-associated protein 20)
- chs-1 (Chitin synthase chs-1)
- cpg-1 (Chondroitin proteoglycan 1)
- cpg-2 (Chondroitin proteoglycan-2)
- cul-3 (Cullin family profile domain-containing protein;Cullin neddylation domain-containing protein;Cullin-3)
- cyp-31A2 (CYtochrome P450 family)
- cyp-31A3 (CYtochrome P450 family)
- drag-1 (Repulsive guidance molecule B homolog drag-1)
- dsh-2 (DiSHevelled related)
- dyb-1 (Dystrobrevin-1)
- dyc-1 (Dystrophin-like protein 1)
- dys-1 (Dystrophin;Dystrophin-1)
- egg-1 (LDL receptor repeat-containing protein egg-1)
- egg-2 (LDL receptor repeat-containing protein egg-2)
- egg-3 (Protein tyrosine phosphatase-like protein egg-3)
- egg-4 (Inactive protein-tyrosine phosphatase egg-4)
- egg-5 (Inactive protein-tyrosine phosphatase egg-5)
- elt-7 (Transcription factor elt-7)
- emb-27 (Cell division cycle protein 16 homolog)
- emb-8 (NADPH--cytochrome P450 reductase)
- end-1 (GATA-type domain-containing protein)
- end-3 (GATA-type domain-containing protein)
- erm-1 (Moesin/ezrin/radixin homolog 1)
- eya-1 (Protein phosphatase eya-1)
- F53E2.2 (Actin-depolymerizing factor 1)
- fli-1 (Protein flightless-1 homolog)
- fozi-1 (Formin-homology and zinc finger domains protein 1)
- glp-1 (glp-1/Notch intracellular domain)
- gna-2 (glucosamine-phosphate N-acetyltransferase)
- hcp-2 (HoloCentric chromosome binding Protein)
- hlh-8 (Twist-related protein)
- igdb-1 (Ig-like and fibronectin type-III domain-containing protein 1)
- igdb-2 (Ig-like and fibronectin type-III domain-containing protein 2)
- let-381 (Forkhead box protein F)
- lin-59 (putative histone-lysine N-methyltransferase lin-59)
- lit-1 (Serine/threonine kinase NLK)
- med-1 (GATA-type domain-containing protein)
- med-2 (GATA-type domain-containing protein)
- mei-1 (Meiotic spindle formation protein mei-1)
- mel-26 (Protein maternal effect lethal 26;Protein roadkill)
- mig-14 (Protein wntless homolog)
- mig-5 (Segment polarity protein dishevelled homolog mig-5)
- mom-1 (Protein-serine O-palmitoleoyltransferase porcupine)
- mom-2 (Protein mom-2)
- mom-4 (Mitogen-activated protein kinase kinase kinase mom-4)
- mom-5 (Protein mom-5)
- mup-2 (Troponin T)
- myo-1 (Myosin-1)
- myo-2 (Myosin-2)
- myo-3 (Myosin-3)
- myo-5 (MYOsin heavy chain structural genes)
- myo-6 (Myosin motor domain-containing protein;Myosin_tail_1 domain-containing protein)
- nmy-3 (Myosin motor domain-containing protein)
- pal-1 (Homeobox protein pal-1)
- pat-10 (EF-hand domain-containing protein)
- pat-4 (Integrin-linked protein kinase homolog pat-4)
- pfn-2 (Profilin-2)
- pfn-3 (Profilin-3)
- pie-1 (Pharynx and intestine in excess protein 1)
- pop-1 (Protein pop-1)
- prg-1 (Piwi-like protein 1)
- R02F2.4 (Chitin-binding type-2 domain-containing protein)
- rab-11.1 (Ras-related protein rab-11.1)
- rho-1 (Ras-like GTP-binding protein rhoA)
- sem-2 (Transcription factor sem-2)
- sep-1 (Separin homolog sep-1)
- sgn-1 (Sarcoglycan complex subunit protein)
- skn-1 (BZIP domain-containing protein;Protein skinhead-1)
- slo-1 (BK channel;Calcium-activated potassium channel slo-1)
- sorb-1 (SH3 domain-containing protein;Sorbin and SH3 domain-containing protein 1 homolog)
- spe-11 (Spermatocyte protein spe-11)
- stn-1 (Syntrophin-1)
- sys-1 (Beta-catenin homolog sys-1)
- tap-1 (TGF-beta-activated kinase 1 and MAP3K7-binding protein 1)
- tbx-35 (T-box transcription factor tbx-35)
- ten-1 (EGF-like domain-containing protein;Teneurin-1;Tox-GHH domain-containing protein)
- tmd-2 (Tropomodulin)
- tnt-2 (Troponin T)
- tnt-3 (TropoNin T;Troponin T)
- tnt-4 (Troponin T, skeletal muscle)
- ule-1 (Chitin-binding type-2 domain-containing protein)
- unc-15 (Paramyosin)
- unc-22 (Twitchin;non-specific serine/threonine protein kinase)
- unc-27 (Troponin I 2)
- unc-45 (UNC-45/Cro1/She4 central domain-containing protein)
- unc-52 (Basement membrane proteoglycan;Basement membrane-specific heparan sulfate proteoglycan core protein;Ig-like domain-containing protein)
- unc-54 (Myosin-4)
- unc-62 (Homeobox protein unc-62)
- unc-78 (Actin-interacting protein 1)
- unc-82 (Protein kinase domain-containing protein)
- unc-89 (Muscle M-line assembly protein unc-89)
- unc-94 (Tropomodulin)
- unc-96 (CRE-UNC-96 protein)
- unc-98 (Zinc finger protein unc-98)
- wrm-1 (Armadillo repeat-containing protein wrm-1)

Identifier: GO:0048646
Synonyms: formation of an anatomical structure involved in morphogenesis
Parent terms: is a developmental process; part of anatomical structure morphogenesis
Child terms with annotated genes: formation of primary germ layer (35); cellularization (3); cellular component assembly involved in morphogenesis (45); eggshell formation (20); tube formation (2); formation of anatomical boundary (1)
